Organism: Mus musculus
Source: Mouse Genome Informatics, Mammalian Phenotype annotations of single-gene genotypes

Genes whose perturbation gives this phenotype (16):
- Ahi1 (Abelson helper integration site 1): Ahi1<tm1Jgg>/Ahi1<tm1Jgg> PMID:20081859
- Asic3 (acid-sensing ion channel 3): Asic3<tm1Pho>/Asic3<tm1Pho> PMID:19117938
- Bbs10 (Bardet-Biedl syndrome 10): Bbs10<tm1.2Vmar>/Bbs10<tm1.2Vmar> PMID:26273430
- Cacna1f (calcium channel, voltage-dependent, alpha 1F subunit): Cacna1f<tm1.1Sdie>/Y PMID:24466230; Cacna1f<tm1.1Sdie>/Cacna1f<tm1.1Sdie> PMID:24466230
- Fgf10 (fibroblast growth factor 10): Fgf10<Mhdaaey17>/Fgf10<+> PMID:19407009
- Grk1 (G protein-coupled receptor kinase 1): Grk1<tm1Citb>/Grk1<tm1Citb> PMID:10097103
- Mir124a-1 (microRNA 124a-1): A930011O12Rik/Mir124a-1<tm1Tfur>/A930011O12Rik/Mir124a-1<tm1Tfur> PMID:21857657
- Mir124a-1hg (Mir124-1 host gene (non-protein coding)): Mir124a-1hg<tm1Tfur>/Mir124a-1hg<tm1Tfur> PMID:21857657
- Mmp9 (matrix metallopeptidase 9): Mmp9<tm1Tvu>/Mmp9<tm1Tvu> PMID:12354772
- Neurod1 (neurogenic differentiation 1): Neurod1<tm1Jle>/Neurod1<tm1Jle> PMID:9834183
- Nphp4 (nephronophthisis 4 (juvenile) homolog (human)): Nphp4<nmf192>/Nphp4<nmf192> PMID:21078623
- Pfdn5 (prefoldin 5): Pfdn5<nmf5a>/Pfdn5<nmf5a> PMID:20956523
- Rb1 (RB transcriptional corepressor 1): Rb1<tm1.1Jyjw>/Rb1<tm1.1Jyjw> PMID:12360286; Rb1<tm1Jyjw>/Rb1<+> PMID:12360286
- Rdh12 (retinol dehydrogenase 12): Rdh12<tm1Kpal>/Rdh12<tm1Kpal> PMID:17032653
- Slc4a7 (solute carrier family 4, sodium bicarbonate cotransporter, member 7): Slc4a7<tm1Krtz>/Slc4a7<tm1Krtz> PMID:12808454
- Sstr1 (somatostatin receptor 1): Sstr1<tm1Dric>/Sstr1<tm1Dric> PMID:17425570

Further genes annotated to more specific terms (46):
Hsp90aa1, Atp1b2, Fam161a, Foxn4, Xrcc5, Prph2, Cerkl, Ercc1, Pou4f2, Tgfbi, Msi1, Epg5, Bhlhe23, Hcar1, Slc4a3, Optn, Cngb3, Nr2e3, Pdgfrb, Ddit4, Stk38l, Kidins220, C3ar1, Asrgl1, Rho,
Lamb2, Fasl, Kcnv2, Bmpr1b, Map3k1, Tulp1, Syne2, Ins2, Uchl3, Stk38, Sdccag8, Zfp110, Sema4a, Gpr75, Plat, Atoh7, Adrb2, Tub, Mertk, Fos, Fzd5

Phenotype: abnormal retina apoptosis
change in the timing or the number of cells in the retina undergoing programmed cell death
Identifier: MP:0006072
Synonyms: abnormal retinal apoptosis
Parent terms: is a abnormal apoptosis; is a abnormal eye physiology
Child terms with annotated genes: increased retina apoptosis (44); decreased retina apoptosis (6)
